Organism: Homo sapiens
Source: miEAA, GO Annotations indirect mature

microRNAs (202):
hsa-miR-6736-3p, hsa-miR-612, hsa-miR-9-5p, hsa-miR-769-3p, hsa-miR-6887-3p, hsa-miR-211-5p, hsa-miR-3187-5p, hsa-miR-8080, hsa-miR-7847-3p, hsa-miR-3616-5p, hsa-miR-548t-5p, hsa-miR-6890-3p, hsa-miR-106a-5p, hsa-miR-6853-5p, hsa-miR-130a-3p, hsa-miR-139-3p, hsa-miR-124-3p, hsa-miR-4722-3p, hsa-miR-4713-3p, hsa-let-7c-5p, hsa-miR-4446-5p, hsa-miR-4310, hsa-miR-2115-3p, hsa-miR-6851-5p, hsa-miR-7111-3p,
hsa-miR-26b-5p, hsa-miR-6770-5p, hsa-miR-20a-5p, hsa-miR-638, hsa-miR-619-5p, hsa-miR-765, hsa-miR-1283, hsa-miR-1343-3p, hsa-miR-4668-5p, hsa-miR-4308, hsa-miR-25-3p, hsa-miR-202-5p, hsa-miR-660-3p, hsa-miR-27b-3p, hsa-miR-605-5p, hsa-miR-3689d, hsa-miR-939-3p, hsa-miR-3140-3p, hsa-miR-548n, hsa-miR-511-3p, hsa-miR-128-3p, hsa-let-7d-5p, hsa-miR-642a-5p, hsa-miR-3156-5p, hsa-miR-1285-3p,
hsa-miR-221-3p, hsa-miR-885-3p, hsa-miR-455-3p, hsa-miR-4667-3p, hsa-miR-34a-3p, hsa-miR-1470, hsa-miR-3180-5p, hsa-miR-190a-3p, hsa-miR-4465, hsa-miR-548l, hsa-miR-8485, hsa-miR-140-5p, hsa-miR-1297, hsa-miR-580-3p, hsa-miR-9500, hsa-miR-4480, hsa-miR-3183, hsa-miR-466, hsa-miR-1976, hsa-miR-141-5p, hsa-miR-5189-5p, hsa-miR-1253, hsa-miR-101-3p, hsa-miR-6783-3p, hsa-miR-199a-5p,
hsa-miR-26a-5p, hsa-miR-4639-5p, hsa-miR-1237-3p, hsa-miR-513a-5p, hsa-miR-4789-3p, hsa-miR-302f, hsa-miR-922, hsa-miR-17-5p, hsa-miR-8072, hsa-miR-335-3p, hsa-miR-6791-5p, hsa-miR-499b-3p, hsa-let-7b-5p, hsa-miR-6506-5p, hsa-miR-23a-5p, hsa-miR-656-3p, hsa-miR-6739-5p, hsa-miR-27a-3p, hsa-miR-1197, hsa-miR-623, hsa-miR-3960, hsa-let-7g-5p, hsa-miR-548az-5p, hsa-miR-431-5p, hsa-miR-4723-3p,
hsa-miR-3681-3p, hsa-miR-8062, hsa-miR-223-5p, hsa-miR-377-3p, hsa-miR-5585-3p, hsa-miR-6867-5p, hsa-miR-4485-5p, hsa-miR-4643, hsa-miR-363-3p, hsa-miR-6727-3p, hsa-miR-3192-3p, hsa-let-7f-5p, hsa-miR-423-5p, hsa-miR-1264, hsa-miR-3529-5p, hsa-miR-6750-5p, hsa-miR-6721-5p, hsa-miR-8083, hsa-miR-6747-3p, hsa-miR-1304-3p, hsa-miR-3160-5p, hsa-miR-499a-3p, hsa-miR-4762-5p, hsa-miR-4497, hsa-miR-32-5p,
hsa-miR-7157-5p, hsa-miR-92b-3p, hsa-miR-181c-5p, hsa-miR-5584-5p, hsa-miR-675-5p, hsa-miR-216a-3p, hsa-miR-6802-3p, hsa-miR-181a-5p, hsa-miR-6791-3p, hsa-miR-92a-3p, hsa-miR-1281, hsa-miR-4646-5p, hsa-miR-6880-5p, hsa-miR-4772-3p, hsa-miR-450b-3p, hsa-miR-6733-5p, hsa-miR-144-5p, hsa-miR-8063, hsa-miR-551b-5p, hsa-miR-23b-5p, hsa-miR-5006-3p, hsa-miR-4279, hsa-miR-6860, hsa-miR-7152-5p, hsa-miR-3927-3p,
hsa-miR-6852-5p, hsa-miR-6513-3p, hsa-miR-4695-3p, hsa-miR-204-5p, hsa-miR-574-5p, hsa-miR-34c-3p, hsa-miR-4762-3p, hsa-miR-573, hsa-miR-4521, hsa-miR-376c-3p, hsa-miR-18a-5p, hsa-miR-378a-3p, hsa-miR-1277-5p, hsa-miR-3920, hsa-miR-5692a, hsa-miR-142-3p, hsa-miR-766-5p, hsa-miR-6826-3p, hsa-miR-3153, hsa-miR-6134, hsa-miR-1266-3p, hsa-miR-6831-5p, hsa-miR-204-3p, hsa-miR-6822-5p, hsa-miR-6829-3p,
hsa-miR-29a-5p, hsa-miR-4292, hsa-miR-6888-3p, hsa-miR-4755-5p, hsa-miR-98-5p, hsa-miR-510-3p, hsa-miR-4530, hsa-miR-6885-3p, hsa-miR-367-3p, hsa-miR-135b-5p, hsa-miR-5011-5p, hsa-miR-6769b-3p, hsa-miR-6832-3p, hsa-miR-1179, hsa-miR-215-5p, hsa-miR-4467, hsa-miR-379-5p, hsa-miR-490-3p, hsa-miR-6816-3p, hsa-miR-6742-3p, hsa-miR-6795-3p, hsa-miR-6787-3p, hsa-miR-8055, hsa-miR-203a-3p, hsa-miR-6086,
hsa-miR-1247-3p, hsa-miR-377-5p

microRNA set: regulation of cardiac muscle cell proliferation (GO:0060043)
